Organism: Drosophila melanogaster
Source: Alliance of Genome Resources curated wild-type expression

Genes expressed here (1):
- Or69a (Odorant receptor 69a): (adult stage, in situ reporter) PMID:16139208; (adult stage, in situ reporter) PMID:16139209; 1 more

Structure: adult olfactory receptor neuron Or69a
Adult olfactory receptor neuron (ORN) that expresses Or69a (A and B transcripts) (Benton et al., 2025). Its dendrite transduces signals from antennal basiconic sensillum ab9 and it responds to a range of pheromonal and plant matter olfactory stimuli (Benton et al., 2025). It innervates antennal lobe glomerulus D bilaterally, fasciculating with the antennal lobe commissure (Kaur et al., 2019). It develops from an Nba precursor (Benton et al., 2025). There are approximately 25 of these on each side (Benton et al., 2025).
Identifier: FBbt:00067034
Synonyms: adult ORN Or69a; odorant receptor neuron D; ORN (Or69aA/aB); ORN ab9A; ORN ab9X; ORN_D
Parent terms: is a antennal olfactory receptor neuron of basiconic sensillum; is a bilateral antennal lobe receptor neuron; is a adult pheromone-sensing neuron
